Organism: Mus musculus
Source: miEAA, GO Annotations indirect mature

microRNAs (42):
mmu-miR-1896, mmu-miR-130a-3p, mmu-miR-301b-3p, mmu-miR-291b-3p, mmu-miR-18a-5p, mmu-miR-18b-5p, mmu-miR-205-5p, mmu-miR-139-5p, mmu-miR-129-5p, mmu-miR-181a-5p, mmu-miR-465c-5p, mmu-miR-376c-3p, mmu-miR-150-5p, mmu-miR-17-5p, mmu-miR-1199-5p, mmu-miR-30e-5p, mmu-miR-155-5p, mmu-miR-1955-3p, mmu-miR-1195, mmu-miR-465b-5p, mmu-miR-3089-5p, mmu-miR-301a-3p, mmu-miR-3070-2-3p, mmu-miR-3070-3p, mmu-miR-26a-5p,
mmu-miR-465a-5p, mmu-miR-466c-3p, mmu-miR-466p-3p, mmu-miR-590-5p, mmu-miR-466b-3p, mmu-miR-686, mmu-miR-5135, mmu-miR-340-5p, mmu-miR-19b-3p, mmu-miR-124-3p, mmu-miR-130b-3p, mmu-miR-105, mmu-miR-721, mmu-miR-3082-5p, mmu-miR-21a-5p, mmu-miR-19a-3p, mmu-miR-5127

microRNA set: JUN kinase kinase kinase activity (GO:0004706)
